GO term: RNA 3'-end processing
Species: Sus scrofa
Database: Gene Ontology annotations
Description: Any process involved in forming the mature 3' end of an RNA molecule.
Identifier: GO:0031123
Synonyms: RNA 3' end processing
Parent terms: is a RNA processing
Child terms with annotated genes: mitochondrial RNA 3'-end processing (9); mRNA 3'-end processing (40); rRNA 3'-end processing (15); sno(s)RNA 3'-end processing (9); snRNA 3'-end processing (23); tRNA 3'-end processing (7); regulatory ncRNA 3'-end processing (2); co-transcriptional RNA 3'-end processing, cleavage and polyadenylation pathway (9)
Aspect: biological process
Evidence codes: IBA biological aspect of ancestor; IEA electronic annotation

Genes annotated directly (5):
- TENT4B (terminal nucleotidyltransferase 4B): involved in, IBA
- TENT4A (terminal nucleotidyltransferase 4A): involved in, IBA
- PAPOLA (poly(A) polymerase alpha): involved in, IEA
- PAPOLG (poly(A) polymerase gamma): involved in, IEA
- TUT4 (terminal uridylyl transferase 4): involved in, IEA

Further genes annotated to more specific terms (87):
A0A287A5G4, A0A287B578, A0A287BMQ8, A0A4X1STL2, A0A5G2QKX6, A0A8W4FAN2, A0A8W4FJX4, A0A8W4FMS6, ANGEL1, ANGEL2, BAZ2B, CDC73, CLP1, CPSF2, CPSF3, CPSF4, CPSF6, CPSF7, CSTF1, CSTF2, CSTF2T, CSTF3, DKC1, ELAC1, ELAC2,
ERI1, ERI2, ERI3, EXOSC1, EXOSC10, EXOSC2, EXOSC3, EXOSC4, EXOSC6, EXOSC7, EXOSC8, EXOSC9, F1RF63, F1RF65, FBL, FBLL1, HSD17B10, INTS1, INTS11, INTS12, INTS14, INTS2, INTS4, INTS5, INTS6,
INTS6L, INTS7, INTS8, INTS9, LARP7, LEO1, LOC100515533, LSM10, LSM11, MBLAC1, MTPAP, NUDT21, PARN, PCF11, PNLDC1, PNPT1, PTCD1, REXO1, REXO5, RPRD1A, RPRD1B, RPRD2, RPS21, SLBP, SSB,
SSU72, SUPV3L1, SYMPK, TENT2, TOE1, TRMT10C, TRNT1, TUT1, USB1, WDR33, ZCCHC8, ZNF473
